microRNA set: positive regulation of trophectodermal cell proliferation (GO:1904075)
Species: Mus musculus
Database: miEAA, GO Annotations indirect mature

microRNAs (14):
- mmu-miR-133a-3p
- mmu-miR-15a-5p
- mmu-miR-18a-5p
- mmu-miR-1a-3p
- mmu-miR-29a-3p
- mmu-miR-29b-3p
- mmu-miR-3065-5p
- mmu-miR-3090-5p
- mmu-miR-329-3p
- mmu-miR-346-3p
- mmu-miR-362-3p
- mmu-miR-362-5p
- mmu-miR-466i-3p
- mmu-miR-494-3p
